cyclin-dependent protein serine/threonine kinase regulator activity
Homo sapiens, miEAA, miRPathDB GO Molecular function mature

microRNAs (11):
hsa-miR-519e-3p, hsa-miR-34a-5p, hsa-miR-152-3p, hsa-miR-203a-5p, hsa-miR-221-3p, hsa-miR-515-3p, hsa-miR-196b-5p, hsa-miR-4700-3p, hsa-miR-25-3p, hsa-miR-363-3p, hsa-miR-222-3p
